Organism: Macaca mulatta
Source: Gene Ontology annotations
Aspect: molecular function
Evidence codes: IBA biological aspect of ancestor; IEA electronic annotation

Genes annotated directly (1):
- PNPT1: enables, IEA; IBA

GO term: polyribonucleotide nucleotidyltransferase activity
Catalysis of the reaction: RNA(n+1) + phosphate = RNA(n) + a nucleoside diphosphate.
Identifier: GO:0004654
Parent terms: is a nucleotidyltransferase activity
